Organism: Bos taurus
Source: Gene Ontology annotations
Aspect: biological process
Evidence codes: IEA electronic annotation

Genes annotated directly (1):
- PTPRC (protein tyrosine phosphatase receptor type C): involved in, IEA

GO term: positive regulation of hematopoietic stem cell migration
Any process that activates or increases the frequency, rate or extent of hematopoietic stem cell migration.
Identifier: GO:2000473
Synonyms: positive regulation of hemopoietic stem cell migration
Parent terms: is a positive regulation of cell migration; is a regulation of hematopoietic stem cell migration
Regulates: positively regulates hematopoietic stem cell migration
